Organism: Homo sapiens
Source: ChEA3 tissue library, heart
Content: genes co-expressed with the factor in samples of this tissue

Co-expressed genes (300):
ZNF66, ANKRD20A19P, MAB21L3, TMEM161B, AP002962.1, CACNB4, TMEM266, PTPN2, ATP7A, SLC18A1, MICOS10-NBL1, GSTA10P, TXNL1, NTAN1, IL7, GNB1L, GMFG, FAM117A, RINT1, DDX10, PLPP5, SLC43A2, INPP5B, RAB4B, PTK2B,
CCDC88B, ZNF90, POLI, CRTC2, CHD7, PAXBP1, COG1, TENT5C, KCNE4, NBEAL2, ECHDC1, CYSLTR1, GATD1, EPHB4, VPS37A, NAA15, VPS29, NPRL3, NBR1, PCID2, PSMD14, RB1, FAM53B, HLA-DQA1, PIKFYVE,
CCT7, GATAD2A, SUPT4H1, LPGAT1, GSTT1, PLIN5, H4C3, RAB11FIP1, PTGES3, LTBP3, SNRPD3, PGM5P2, ELOVL5, STARD9, ATP6V0D1, WBP4, SLC2A14, SNRK, NDUFV3, CA1, KREMEN1, SELENOF, RESF1, RRAS, BIRC2,
AOPEP, C19orf25, PRPSAP1, CTC1, FER, GFI1B, SRCAP, RIF1, ZC3H7B, SMARCC2, SAR1A, FDPS, BRWD1, ADAR, SYNE1, SIAE, RP11-286N22.8, NBPF9, MAU2, SHOC2, YBX1, MACROH2A1, ARPC5, GAB1, JUNB,
IMMT, ZNF638, MCM4, PGD, PTPRJ, MGAM, TARDBP, APOB, IPO5, ALDH2, IQGAP1, FKBP5, MTRNR2L4, PCSK7, FTO, SEPTIN11, FCGR2A, NCOA4, SOD2, RPL21, MORC4, MLEC, CFLAR, DCBLD2, NUDT3,
RPL37A, RP13-488H8.1, TIMM9P1, RPS3A, RP11-139E19.2, ATP5MC3, AC090960.1, AC096775.2, NDUFB11P1, USP9YP13, GPR143YP, RP5-1100E15.4, RP11-746P2.6, KATNBL1P3, RP11-375N9.2, ATP5MGP6, RP11-1017G21.3, BNIP3P38, RP11-457I16.4, RPS29P2, RP11-588D3.1, RPL23AP36, RP11-59H1.1, RP11-569D9.5, RPS24P14,
RP11-108M11.3, MORF4L1P4, AC020550.7, RP11-708L7.7, DNAJC19P6, H2AZP6, EIF4A1P11, MTCYBP28, RP11-180P8.4, H3P38, RP4-700A9.1, RPS3AP42, MTCO3P24, RPS3AP35, RP11-489M13.3, RP11-561N12.8, MIX23P5, AC092646.1, DNAJA1P6, PCNPP4, STK25, WFDC9, RP11-62C3.8, RP11-757C15.4, RP11-841C19.1,
RP11-811I15.1, RPL34P21, RP11-234B24.5, RP13-461N9.2, RP11-146D12.6, RP11-327I22.3, RP11-58O3.1, AC104389.31, MTND6P32, OR6V1, RCC2P4, MTND1P3, RP13-13A3.1, RP11-227D13.2, QTRT1P1, HINT2P1, VN1R104P, ARL4AP1, AC108059.2, RP5-892G5.2, MTND5P33, RP13-26D14.2, CTA-326K9.1, MZT1P1, AC002429.4,
CTB-23I7.1, RPL36P18, APOBEC3AP1, HNRNPDLP2, LUZP4P1, RP11-98D18.7, CTD-2537L20.1, DNAJC19P7, RP11-241J12.1, CWH43, FABP5P5, SDHCP3, MRPL35P1, RPS3AP3, RP1-66H9.1, RP11-465I4.3, RP4-612C19.2, THUMPD3P1, OR4C10P, UCN3, RP11-115M14.1, AC105443.2, ANAPC10P1, CTD-2060C23.1, CTB-152G17.5,
RP11-113A11.3, RP11-746P2.5, CTD-2323K18.2, ATP6V1G1P6, IL9, RP11-106J23.1, RP11-588L15.1, OR2D2, CYP4F23P, CTD-2353N24.1, RP11-459O16.7, RP11-112L18.1, OR5P4P, RPL35AP30, CIAO2AP1, RPS3P1, RP11-9E13.4, RP11-56H16.1, RP3-521E19.3, RP11-151G12.2, RP11-69I13.1, MTND4P34, CYCSP2, CTC-260E6.12, RP11-340C20.3,
VDAC1P12, CTD-2342N23.2, MICOS10P4, POM121L4P, RP3-453I5.2, FCF1P4, RP11-138C24.2, MTND1P19, RPL39P26, GCNT1P1, KRASP1, RP11-753E22.3, RP1-72E17.2, RP11-501M7.1, RP11-689E3.2, RP11-178D12.2, RP11-382N13.4, RP11-384B12.3, RP11-639F1.3, BRWD1P2, RAC1P7, RP11-185O21.1, RPS27P22, RP11-475D10.5, KLK9,
AC016909.2, GALP, RP11-346C16.6, WASF1P1, RP3-348I23.3, NIFKP6, OR10J7P, RP11-69M1.1, PGLYRP3, RP11-286B5.1, SNRPCP4, RP11-487E1.2, YRDCP2, RP11-69L16.6, RPL32P35, COX6B1P3, RP11-388E23.3, RP11-367O10.1, RP1-125I3.4, RP11-107K17.2, PRYP6, OR5BJ1P, RP3-363L9.1, CTC-338M12.13, RETNLB

Transcription factor: ZNF675 (zinc finger protein 675)
